Transcription factor: Kcnip3 (Kv channel interacting protein 3, calsenilin)
Species: Mus musculus
Database: TFLink, small-scale evidence

Targets (8):
- Cacna1c (calcium channel, voltage-dependent, L type, alpha 1C subunit): inferred by curator [TRRUST]; PMID 29087512, 21486818
- Fos (Fos proto-oncogene, AP-1 transcription factor subunit): inferred by curator [TRRUST]; PMID 29087512, 15746104
- Grin1 (glutamate receptor, ionotropic, NMDA1 (zeta 1)): inferred by curator [TRRUST]; PMID 29087512, 20519532
- Hrk (harakiri, BCL2 interacting protein (contains only BH3 domain)): inferred by curator [TRRUST]; PMID 11331593, 29087512
- Ndor1 (NADPH dependent diflavin oxidoreductase 1): inferred by curator [TRRUST]; PMID 29087512, 20519532
- Pdyn (prodynorphin): inferred by curator [TRRUST]; PMID 29087512, 15746104
- Slc8a3 (solute carrier family 8 (sodium/calcium exchanger), member 3): inferred by curator [TRRUST]; PMID 16306395, 29087512
- Tnfaip3 (tumor necrosis factor, alpha-induced protein 3): inferred by curator [TRRUST]; PMID 29087512, 24487321
